Organism: Xenopus tropicalis
Source: Alliance of Genome Resources disease annotations
Evidence codes: IEA electronic annotation

Associated genes (3):
- hacd1 (3-hydroxyacyl-CoA dehydratase 1): implicated via orthology, IEA based on HACD1 (Hsa)
- ldb3 (LIM domain binding 3): implicated via orthology, IEA based on Ldb3 (Mmu)
- selenon (selenoprotein N): implicated via orthology, IEA based on selenon (Dre)

Further genes annotated to more specific terms (109):
- amph (amphiphysin)
- tnnt3 (troponin T3, fast skeletal type)
- mx1 (MX dynamin-like GTPase 1)
- klhl41 (kelch like family member 41)
- actg1 (actin gamma 1)
- hspb8 (heat shock protein family B (small) member 8)
- pln (phospholamban)
- ttn (titin)
- flnb (filamin B)
- LOC100495968 (myosin-4)
- LOC100495212 (myosin-4-like)
- neb (nebulin)
- klhl31 (kelch like family member 31)
- pax7 (paired box 7)
- myh2 (myosin, heavy chain 2, skeletal muscle, adult)
- clcn1 (chloride channel, voltage-sensitive 1)
- LOC100485637 (myosin-7)
- klhl40 (kelch like family member 40)
- ccdc78 (coiled-coil domain containing 78)
- MGC75582 (MGC75582, possible similarity to act2)
- mtmr8 (myotubularin related protein 8)
- svil (supervillin)
- XB5960519 (uncharacterized XB5960519)
- tnnt2 (troponin T2, cardiac type)
- mtmr1 (myotubularin related protein 1)
- myod1 (myogenic differentiation 1)
- dst (dystonin)
- cryaa (crystallin alpha A)
- tnnc2 (troponin C2, fast skeletal type)
- myh13 (myosin, heavy chain 13, skeletal muscle)
- tpm2 (tropomyosin 2)
- LOC101730386 (myosin-4-like)
- des (desmin, gene 1)
- hspb1 (heat shock protein family B (small) member 1)
- mtmr14 (myotubularin related protein 14)
- flna (filamin A)
- ryr3 (ryanodine receptor 3)
- col6a2 (collagen, type VI, alpha 2)
- fxr1 (FMR1 autosomal homolog 1)
- myl2 (myosin light chain 2)
- gfer (growth factor, augmenter of liver regeneration)
- myh8 (myosin, heavy chain 8, skeletal muscle, perinatal)
- myh4 (myosin, heavy chain 4, skeletal muscle)
- speg (striated muscle enriched protein kinase)
- dnajb4 (DnaJ heat shock protein family (Hsp40) member B4)
- hspb2 (heat shock protein family B (small) member 2)
- actc1 (actin, alpha, cardiac muscle 1)
- myh3 (myosin, heavy chain 3, skeletal muscle, embryonic)
- cfl1 (cofilin 1 (non-muscle))
- ctns (cystinosin, lysosomal cystine transporter)
- acta1 (actin, alpha 1, skeletal muscle)
- pacsin3 (protein kinase C and casein kinase substrate in neurons 3)
- mtmr2 (myotubularin related protein 2)
- megf10 (multiple EGF like domains 10)
- LOC100493121 (myosin-4)
- cryab (crystallin alpha B)
- pyroxd1 (pyridine nucleotide-disulphide oxidoreductase domain 1)
- jph1 (junctophilin 1)
- mtmr9 (myotubularin related protein 9)
- stac3 (SH3 and cysteine rich domain 3)
- mybpc1 (myosin binding protein C1)
- myot (myotilin)
- scn4a (sodium channel, voltage gated, type IV alpha subunit)
- mtmr7 (myotubularin related protein 7)
- tnnt1 (troponin T1, slow skeletal type)
- mtm1 (myotubularin 1)
- actn2 (actinin alpha 2)
- myh15 (myosin heavy chain 15)
- dstn (destrin, actin depolymerizing factor)
- mtmr4 (myotubularin related protein 4)
- myl1 (myosin light chain 1)
- bag3 (BAG cochaperone 3)
- myo18b (myosin 18b)
- hspb6 (heat shock protein family B (small) member 6)
- tuba4a (tubulin alpha 4a)
- LOC100495802 (myosin-4-like)
- cav3.2 (caveolin 3, gene 2)
- XXX
- dnm1l (dynamin 1-like)
- bin2 (bridging integrator 2)
- unc45b (unc-45 myosin chaperone B)
- myf6 (myogenic factor 6)
- LOC101731584 (myotubularin-related protein 2)
- cfl2 (cofilin 2 (non-muscle))
- mypn (myopalladin)
- dnajb5 (DnaJ heat shock protein family (Hsp40) member B5)
- LOC101730218 (kyphoscoliosis peptidase)
- dnajb1 (DnaJ heat shock protein family (Hsp40) member B1)
- cntn1 (contactin 1)
- myh4l (myosin heavy chain 4 like)
- ryr1 (ryanodine receptor 1 (skeletal))
- ankrd1 (ankyrin repeat domain 1 (cardiac muscle))
- kbtbd13 (kelch repeat and BTB (POZ) domain containing 13)
- flnc (filamin C)
- LOC100495065 (myosin-3)
- pdlim5 (PDZ and LIM domain 5)
- dnajb13 (DnaJ heat shock protein family (Hsp40) member B13)
- mtmr3 (myotubularin related protein 3)
- bin1 (bridging integrator 1)
- myh7b (myosin, heavy chain 7B, cardiac muscle, beta)
- dnm2 (dynamin 2)
- cacna1s (calcium channel, voltage-dependent, L type, alpha 1S subunit)
- msto1 (misato 1, mitochondrial distribution and morphology regulator)
- mtmr6 (myotubularin related protein 6)
- LOC101730654 (kyphoscoliosis peptidase)
- cav3 (caveolin 3, gene 1)
- map3k20 (mitogen-activated protein kinase kinase kinase 20)
- myh7l (myosin, heavy chain 7, cardiac muscle, beta)
- actb (actin, beta)

Disease: congenital myopathy
A myopathy that is characterized by hypotonia and weakness, usually present from birth.
Identifier: DOID:0081337
Synonyms: Batten Turner congenital myopathy
Parent terms: is a myopathy
Child terms with annotated genes: congenital myopathy 13 (1); congenital myopathy 25 (1); congenital myopathy 26 (1); congenital myopathy 27 (1); congenital myopathy 29 (1); Compton-North congenital myopathy (1); congenital myopathy 4A (1); congenital myopathy 6 (16); congenital myopathy 1B (1); congenital myopathy 2B (2); congenital myopathy 2C (2); congenital myopathy 5 (1); congenital myopathy 8 (1); congenital myopathy 9A (1); congenital myopathy 9B (1); congenital myopathy 10B (1); congenital myopathy 14 (1); congenital myopathy 15 (1); congenital myopathy 16 (1); congenital myopathy 17 (1); congenital myopathy 18 (1); congenital myopathy 19 (1); congenital myopathy 20 (1); congenital myopathy 21 (4); congenital myopathy 22A (1); congenital myopathy 22B (1); congenital myopathy 23 (1); hyaline body myopathy (16); congenital myopathy 10A (1); myotonia congenita (19); nemaline myopathy (20); congenital myopathy 1A (2); congenital structural myopathy (54)
